Organism: Homo sapiens
Source: Enrichr library Jensen COMPARTMENTS
Set type: proteins located in a subcellular compartment
Resource: http://compartments.jensenlab.org/

Genes (681):
ST6GAL1 ROCK1 ADAM10 CSGALNACT2 XYLT2 SCAP CAV1 QSOX1 SGMS1 ST8SIA2 ST3GAL6 B3GALT1 TRAPPC4 ERGIC1 COPZ2 ATP2C2 CNGA4 USO1 B3GNT2 SREBF1 NDFIP2 ARF1 VAPB GBP1 SLC16A13
ARCN1 NCAM1 TNFRSF1A RAB14 TMEM165 BLZF1 FZD5 COG5 SCAMP2 COG8 UXS1 HS6ST2 PRKCI CTSZ RHEB GALNT15 RIC1 AP1M1 BOK HRAS BSG NOS3 GALNT8 GCNT1 EGFR
TRAPPC10 GALNT9 ATP8A2 RAB6B GALNT1 B3GNT1 UNC93B1 FTCD PSEN2 SLC35A4 SEC23A ARFIP2 MARCHF9 CHPF2 BET1 RND3 MMP24 GOLGA4 SLC9A8 TMEM167B ARFGEF2 PTGES2 RAB26 FAM20B COPZ1
FUT3 CNIH3 GRIA1 A4GNT GASK1B PDGFA FUT8 PROS1 GXYLT1 TRIM23 B3GALT4 TLR7 PPP6R1 HS3ST6 KDELR2 IFT20 PIKFYVE AP1S3 PSENEN MGAT4C PCSK7 APH1A B3GNT3 TLR9 TMEM130
ENTPD4 RAB12 CHST9 GBP4 CYTH3 TMED10 GLG1 TAPBPL GOLGA7 ST3GAL1 FUT4 MBTPS2 VTI1A ABCG1 TMED7 MGAT4A MIA3 RHOU NUMA1 AP1B1 CHPF SEC24D CHST6 TGFA SEC31A
ST3GAL4 GOLGA5 F8 STX10 TRAPPC2L C1GALT1 SLC30A6 COP1 COL7A1 SCFD1 GIMAP1 EXT1 CAV2 CREB3 RGP1 B4GALNT4 TLR3 LARGE2 HLA-DPA1 TPST1 TLCD3B PNPLA8 CDC42 SERINC3 GAL3ST3
GALNT13 LALBA NUCB1 SLC35C1 COPG1 STK26 MAP4K2 B3GALT6 DOP1B RNF24 AP4S1 ECE2 B4GALT5 ABCA7 STX6 VAMP4 CHST5 HS3ST3B1 SLC35D2 ST6GALNAC4 NOTCH4 ZDHHC13 TMED2 POFUT4 B3GNT6
GOLGA8B GALNT18 NSF CNGB1 HEPACAM2 RAB36 RAB1B STEAP2 PDCD10 TPTE2 CABP7 SLC9A7 GOLT1B ZDHHC7 MGAT5B MBTPS1 ST3GAL5 RAC1 MAN1A2 TNKS RIC3 TRAPPC3 FOLR1 FUT9 CHST11
SYS1 NOTCH1 CLN3 FNDC3A IGF2R PARM1 SEC13 CLVS2 CSNK1D CHST3 SH3GL2 GOLGA3 GALNT7 GORASP2 SVIP ARL3 RAB6A INPP5E HYAL2 RAB10 ATP7B ACER2 RTN3 HLA-E UGCG
HLA-B B4GALT7 C3W5P5 GRM6 CAMK1G B3GALT2 TMEM59 HS3ST3A1 CYTH4 HS3ST4 MYO18A RABEPK UST B4GALT4 IL17RD GOLT1A VAC14 CSGALNACT1 APP VPS51 SCYL2 MTOR COG6 CAV3 EXT2
PSEN1 GAL3ST4 USF3 GOLGA2 ASAP2 KDELR3 TMBIM4 HLA-F COPE CHST1 NDST3 AP1S2 B4GALNT2 MFNG GORASP1 KDELR1 RAB2A GLIPR2 MAPK8IP3 EBAG9 ATF6 MMD2 HS2ST1 AP4E1 ATG9A
GBP5 ST3GAL3 TNKS2 TRAPPC6B BCAP31 GOSR2 GALNT10 NDST4 STX16 CLVS1 CHST12 CLTC TRAPPC2 RXYLT1 ST6GAL2 TMEM115 SEC23IP IFNGR2 GOLIM4 GABARAP LMTK3 GALNTL6 GNAS STX18 ZDHHC3
CHST4 TVP23C VPS52 GALNT12 CDIPT MARCHF1 SEC16B MGAT4B CLCN3 GNPTG CREB3L4 MLANA DIPK2A SLC35A3 HS3ST2 CLIP3 NDST2 PPP6R3 AP3D1 FUT2 PITPNB CNIH1 GCNT2 TEX261 TVP23A
LPCAT2 DYNAP LFNG IER3IP1 TMEM59L A4GALT SEC24C SLC2A1 AREG AP4B1 GALNT14 SGMS2 SEC24A BET1L DHCR24 TRIP11 CHPT1 MGAT5 AP1G1 OSBP YIPF5 SH3GLB1 GPSM1 MAN1C1 ERC1
TRAPPC9 PDGFB ATL1 COG7 CUL3 CABP1 MANEAL CLCN5 ST8SIA6 CBFA2T3 ARFIP1 WLS TGOLN2 B3GAT2 HLA-DRB1 GCC2 ST6GALNAC3 AP1M2 ARFRP1 GALNT4 COPG2 CD55 RASGRP1 F5 PDGFC
UBIAD1 TPST2 B3GNT4 PREB ST8SIA5 ST6GALNAC1 CNGA2 PI4KB CLSTN1 ST8SIA1 SLC24A5 ATP8A1 RHBDF1 SLC35B1 SAR1B SERPINA1 HLA-A SRGN QPCTL ZDHHC17 APOO B3GAT3 NDFIP1 LOC100507003 AP4M1
NRAS ENTPD6 ST6GALNAC5 LGR6 GBP3 CANT1 ARHGAP21 SYT4 KIF13A SLC35A1 B2M COPA LARGE1 C6orf89 CYP2E1 COG2 ARFGAP3 UNC50 NAA60 RAB39A COG4 CERS1 NDST1 SORT1 RAB1A
MAN2A1 SLC35B3 CD59 VPS53 VAPA HLA-DPB1 COG3 PGAP2 CSPG5 SEC24B TRAPPC1 MMGT1 GAL3ST1 SCARA3 TRAPPC5 ARHGAP32 ARFGEF1 GCNT7 GOLGA8IP MAN1A1 B4GALT1 GLCE FUT7 GALNT2 GNPNAT1
FURIN PLD1 SEC23B COPB2 WHAMM GOLGB1 CTSC MALL TMF1 SNAP29 MPHOSPH9 STX12 HACE1 SNAPIN CD1E ABCA5 GPHRB NOTCH2 CHST10 FIG4 GALNT5 MGAT1 TMEM79 RNF13 DSE
FUT6 ARAP1 SLC35B2 GBA2 RAB33B GOLGA8A PXYLP1 ARL1 FKRP C1GALT1C1 RAB30 PITPNM1 SYBU XYLT1 GNPTAB CHST14 RHBDD2 GCC1 MARCHF4 B4GALT6 COPB1 GOLGA1 HLA-DRB5 TMED9 ZDHHC21
AGPAT3 POFUT3 CHST2 TAPBP LLGL1 YIF1B ST6GALNAC6 DBNL VAMP3 ST6GALNAC2 GCNT2P1 RFNG GALNT11 DNM2 SCAMP3 SMPD3 RAP1GAP GBGT1 ST8SIA3 ANKRD28 MCFD2 GALNT16 GBF1 ICA1 FKTN
RER1 HS6ST1 ACBD3 GGA1 QSOX2 MGAT2 B3GNT7 ACER3 CUX1 PKMYT1 ST3GAL2 IL15RA HS3ST5 IRGM NSG1 GALNT17 AP1G2 ST8SIA4 ITM2B ZDHHC9 YKT6 HLA-C POMGNT1 SCAMP5 GBP2
KLHL12 PLPP3 CHST7 B3GALNT2 ARRB1 FUT1 B3GNT5 B4GALT3 MANEA GALNT3 AGTRAP NMNAT2 RAB9A STK25 LMAN2L PDGFD M6PR OPTN ARF3 ABCB6 NAPA LMAN2 CUX2 HID1 CHSY3
SLC50A1 LPCAT1 CD74 USP6NL SMPD4 NOTCH3 PJA2 CYTH1 B4GALNT1 CHST13 RAB8A CLSTN2 GABARAPL2 PAQR3 GOSR1 PGAP3 RHOBTB3 PLCE1 INS HLA-DQA2 RNF125 SLC35A5 GCNT4 COG1 ATP2C1
GOLPH3L STEAP4 SCOC FUT5 RAB11FIP5 B4GALT2 PPP6C PKD1 PMEPA1 STX5 CORO7-PAM16 B3GNT8 MOB4 B3GAT1 TMCO1 ARFGAP2 TMED3 RAB2B WIPI1 SURF4 RNF175 GAD2 EMP2 LMAN1L CORO7
GOPC TMEM132A DSEL VPS45 MGAT3 HLA-DRA B3GALT5 CALN1 AP1S1 B3GNT9 RAB43 SLC39A13 NOSIP CHSY1 HLA-G SEC16A LMAN1 YIF1A GAL3ST2 LEPROT NAGPA CHP1 TRAPPC6A GALNT6 CHST8
RAB21 RAB31 B3GALNT1 CNIH2 VPS54 RNF121 MAN2A2 TFG SREBF2 GOLGA7B RHO SAMD8 CLTA CHST15 SLC35A2 TBC1D20 B4GALNT3 GPER1 GCNT3 CYTH2 NSG2 GOLPH3 SACM1L TMEM167A SLC35B4
TLR8 KIAA0319L CLSTN3 SLC33A1 LGR5 GJA1

Set: Golgi membrane
